Organism: Homo sapiens
Source: UniBind robust binding sites (part 3 of 3)
Method: ChIP-seq peaks with a well-placed motif match, within 1000 bases of a transcription start site; from most of the collection's experiments

Genes with a site, most supported first, continued:
ENSG00000290086, SP110, SP140L, ENSG00000279964, SP100, CAB39, ENSG00000230385, MIR4777, NUCLEOLIN, PTMA, ENSG00000289018, MIR1244-1, COPS7B, DIS3L2, EIF4E2, TIGD1, MIR5001, ENSG00000289129, ATG16L1, USP40, PER2, ENSG00000283635, MIR4441, NDUFA10, CAPN10,
CAPN10-DT, GPR35, MTERF4, ENSG00000289253, PPP1R7, PASK, STK25, ENSG00000289555, RNA5SP122, ATG4B, THAP4, D2HGDH, AC114730.1, C20orf96, ZCCHC3, CSNK2A1, SRXN1, FKBP1A, ENSG00000274322, MIR6869, NSFL1C, PTPRA, MRPS26, ITPA, ENSG00000289494,
DNAAF9, SPEF1, CDC25B, MAVS, PANK2, ENSG00000229539, TMEM230, SLX4IP, TASP1, ESF1, NDUFAF5, DZANK1, POLR3F, SEC23B, SMIM26, ENSG00000284776, NAA20, CFAP61, CRNKL1, RALGAPA2, ENSG00000230400, LOC124904963, LINC03125, NXT1, ENSG00000234832,
GZF1, PYGB, ABHD12, GINS1, FRG1CP, ENSG00000291100, ENSG00000282870, ENSG00000282995, DUX4L37, LOC107985433, FRG1BP, ENSG00000277112, ENSG00000290900, TTLL9, TM9SF4, ASXL1, AL133343.1, CDK5RAP1, ENSG00000288878, CBFA2T2, RALY, RALY-AS1, EIF2S2, AHCY, ITCH,
ENSG00000289720, DYNLRB1, PIGU, MYH7B, GSS, TRPC4AP, AL356652.1, MMP24OS, UQCC1, ERGIC3, ROMO1, NFS1, PHF20, SCAND1, AL035420.1, NORAD, AAR2, RBL1, AL136172.1, MROH8, RPN2, MANBAL, AL109614.1, CTNNBL1, TTI1,
RPRD1B, SNHG11, RALGAPB, LPIN3, LINC01260, YWHAB, AL008725.1, PABPC1L, ENSG00000233352, SYS1, SYS1-DBNDD2, DNTTIP1, WFDC3, ACOT8, ZSWIM3, ZSWIM1, PCIF1, AL162458.1, ZNF334, TP53RK, ENSG00000271784, LOC100131496, ZMYND8, ENSG00000224565, NCOA3,
ARFGEF2, CSE1L, CSE1L-DT, STAU1, DDX27, SPATA2, SNAI1, LINC01270, PTPN1, RIPOR3, ADNP, ADNP-AS1, ZFP64, LINC01524, ENSG00000235415, ENSG00000287886, AL157414.1, RAE1, STX16, STX16-NPEPL1, NELFCD, ENSG00000285091, ATP5F1E, ENSG00000289837, PRELID3B,
PPP1R3D, FAM217B, ADRM1, RPS21, RPS21-DT, CABLES2, RPL7P3, LINC00659, ENSG00000125514, LINC01056, YTHDF1, FNDC11, RTEL1, TPD52L2, ENSG00000268858, ENSG00000290226, MIR647, MIR1914, SAMD10, OPRL1, RGS19, ENSG00000279579, ANKRD20A11P, SAMSN1, SAMSN1-AS1,
MIR548XHG, ENSG00000226043, MRPL39, ATP5PF, GABPA, RWDD2B, CCT8, AP000255.1, CFAP298, CFAP298-TCP10L, SYNJ1, PAXBP1-AS1, ENSG00000223799, IL10RB, GART, SON, ITSN1, CRYZL1, ENSG00000249209, LINC01436, RNU6-992P, AP001432.1, VPS26C, AP001412.1, KCNJ6,
DSCR4, DSCR8, ETS2, HMGN1, UBASH3A, WDR4, PKNOX1, TRAPPC10, UBE2G2, ENSG00000236519, ADARB1, ENSG00000288885, LINC01694, ENSG00000228404, ENSG00000283023, BCL2L13, ATP6V1E1, LINC00528, PEX26, AC016027.1, ENSG00000288683, AC006547.2, LINC00896, KLHL22, MED15,
YDJC, PPIL2, TOP3B, C22orf15, MIF, SNRPD3, GUCD1, GGT1, HPS4, CRYBB1, ENSG00000226912, HSCB, CHEK2, CCDC117, AP1B1, ENSG00000290778, NIPSNAP1, ZMAT5, UQCR10, AC004882.3, TBC1D10A, PES1, TCN2, MORC2, TUG1,
INPP5J, RNF185, MIR3928, SFI1, PISD, PRR14L, DEPDC5, FBXO7, Z82198.1, LINC01399, Z82244.1, MCM5, Z95114.4, Z82215.1, EIF3D, ENSG00000287236, LGALS1, ENSG00000100101, NOL12, ANKRD54, EIF3L, POLR2F, C22orf23, POLR2F-AS1, PICK1,
PLA2G6, CSNK1E, DMC1, APOBEC3B, APOBEC3C, ENSG00000284554, APOBEC3D, APOBEC3F, PDGFB, LOC124905119, RPL3, SNORD43, TAB1, MIEF1, ATF4, RPS19BP1, TNRC6B, ENSG00000261202, ADSL, ENSG00000284431, MRTFA, SLC25A17, MIR1281, L3MBTL2, ACO2,
TOB2, ENSG00000289841, PHF5A, PMM1, SNU13, C22orf46P, SMDT1, RRP7A, TTLL1, EFCAB6, EFCAB6-DT, SAMM50, NUP50, NUP50-DT, SIRAL2, ENSG00000197182, GTSE1, GTSE1-DT, LINC00898, EPIC1, MIR3667HG, ENSG00000226954, TUBGCP6, ENSG00000288871, HDAC10,
SYCE3, SETMAR, EDEM1, AC026202.2, LOC105376944, RAD18, THUMPD3, AC026191.1, OGG1, EMC3, ENSG00000291224, FANCD2, ENSG00000291078, RNU6-670P, ATG7, VGLL4, TAMM41, AC034198.2, RPL32, NUP210, CHCHD4, TMEM43, XPC, LSM3, NR2C2,
FGD5-AS1, RBSN, ENSG00000289750, HACL1, BTD, DPH3, OXNAD1, LINC00690, RAB5A, EFHB, KAT2B, SGO1, ENSG00000231304, UBE2E1, ENSG00000223791, RPL15, NKIRAS1, ENSG00000265028, ENSG00000272554, TOP2B, NGLY1, CMC1, ENSG00000223899, UBP1, PDCD6IP,
PDCD6IP-DT, VILL, ACAA1, WDR48, SCN11A, ENSG00000284669, LOC105377035, SLC25A38, AC104850.2, RPSA, EIF1B, ENTPD3-AS1, ZNF619, ZNF621, TRAK1, ZBTB47, HIGD1A, ENSG00000280571, ZNF35, ENSG00000236869, ZNF501, KIAA1143, KIF15, SACM1L, ENSG00000230530,
LZTFL1, AC099782.2, CCR1, CCRL2, CCR5AS, KIF9, KLHL18, PTPN23, PTPN23-DT, ELP6, CCDC51, TMA7, TREX1, SHISA5, IP6K2, SLC25A20, ARIH2, ARIH2OS, NDUFAF3, DALRD3, MIR191, QARS1, USP19, USP4, RHOA,
TCTA, ENSG00000290318, NICN1, ENSG00000283189, APEH, MIR5193, TRAIP, RBM6, MIR5787, TUSC2, TMEM115, HEMK1, AC096920.1, CISH, MAPKAPK3, MANF, ENSG00000288988, DCAF1, RAD54L2, PARP3, RRP9, ABHD14B, ABHD14A-ACY1, ABHD14A, RPL29,
TWF2-DT, TWF2, GLYCTK, GNL3, PBRM1, RFT1, DCP1A, SELENOK, ENSG00000289063, IL17RD, ENSG00000174840, AC092418.2, ARF4, ENSG00000272146, SLC25A26, TMF1, SAMMSON, FOXP1, MIR1284, AC104435.2, SHQ1, GXYLT2, LINC02050, CHMP2B, MIR4795,
ZNF654, LOC128031834, PROS1, ENSG00000234629, LINC00879, ARL6, CLDND1, CLDND1-AS1, DCBLD2, AC091212.1, TBC1D23, AC129803.1, TOMM70, LNP1, TFG, SENP7, TRMT10C, PCNP, ZBTB11, ZBTB11-AS1, RPL24, ENSG00000244119, CEP97, CBLB, ENSG00000288848,
ENSG00000242759, LINC01215, CIP2A, DZIP3, SLC35A5, ATG3, GTPBP8, AC074044.1, RMP64, NEPRO-AS1, SPICE1, ENSG00000285943, USF3, QTRT2, CCDC191, ZBTB20, AC026341.1, ENSG00000288896, AC092468.1, B4GALT4, POGLUT1, COX17, RABL3, GTF2E1, POLQ,
HCLS1, GOLGB1, ENSG00000288868, WDR5B, ENSG00000242531, WDR5B-DT, SEC22A, CCDC14, UMPS, ENSG00000288713, SNX4, OSBPL11, MIR548I1, ALG1L1P, SLC41A3, LOC124909425, TPRA1, SEC61A1, RUVBL1, EEFSEC, RAB7A, RAB43, ISY1, ISY1-RAB43, ENSG00000288996,
HMCES, AC137695.3, AC130888.1, PIK3R4, ATP2C1, MRPL3, LOC105374114, UBA5, ACAD11, ANAPC13, CEP63, ENSG00000288700, MSL2, ARMC8, PIK3CB, FOXL2, FOXL2NB, MRPS22, COPB2, COPB2-DT, RNF7, ENSG00000285558, XRN1, ATR, PLS1,
TRPC1, U2SURP, U2SURP-AS1, CHST2, AC018450.1, PLSCR2, PLSCR1, COMMD2, RNF13, TSC22D2, SERP1, EIF2A, MRPL42P6, P2RY1, RAP2B, AC117394.2, ENSG00000289885, ENSG00000290079, DHX36, PLCH1, MISO1, CCNL1, SHOX2, RSRC1, GFM1,
IFT80, SMC4, KPNA4, KRT8P12, PDCD10, SERPINI1, GOLIM4, AC069243.1, MECOM, TERC, Telomerase-vert, MYNN, SEC62, FHL1P1, PHC3, SKIL, RPL22L1, TNIK, ENSG00000279673, PLD1, LINC00501, ENSG00000237978, PIK3CA, PIK3CA-DT, KCNMB3,
MFN1, MTHFD2P7, ACTL6A, NDUFB5, MRPL47, ENSG00000288698, H3P13, DNAJC19, SOX2-OT, AC084211.1, DCUN1D1, B3GNT5, AP2M1, ALG3, EEF1AKMT4, EEF1AKMT4-ECE2, POLR2H, EHHADH, MIR5588, SENP2, DNAJB11, TBCCD1, ENSG00000197099, EIF4A2, AC112907.3,
RFC4, BCL6, ENSG00000289331, ENSG00000290021, CCDC50, OPA1, EEF1A1P23, HES1, ENSG00000289385, ENSG00000233058, TMEM44, ENSG00000229334, LSG1, ENSG00000260261, TFRC, LINC00885, ENSG00000289219, PCYT1A, DYNLT2B, TM4SF19-AS1, ENSG00000272741, TM4SF19, ENSG00000273331, TMEM175, GAK,
TACC3, TMEM129, ZFYVE28, NOP14, GRK4, ENPP7P9, LYAR, ZBTB49, PPP2R2C, MRFAP1L1, TBC1D14, AC097382.3, AFAP1-AS1, RNA5SP155, ENSG00000289865, ZBED11, ENSG00000288606, MED28, MED28-DT, NCAPG, DCAF16, DHX15, PI4K2B, SEPSECS, ENSG00000281501,
ANAPC4, SMIM20, RBPJ, ENSG00000248685, ENSG00000261761, AL136537.1, TLR6, TMEM156, RFC1, SMIM14, SMIM14-DT, UBE2K, SLC30A9, GUF1, NFXL1, TEC, SLAIN2, FRYL, OCIAD1, SNORA26, DANCR, LOC107986281, MIR4449, SCFD2, LNX1,
TMEM165, CEP135, EXOC1-AS1, SRP72, ENSG00000289393, POLR2B, ENSG00000285711, CENPC, UBA6, UBA6-DT, UTP3, RUFY3, AC009570.1, CXCL2, ENSG00000289241, RCHY1, THAP6, G3BP2, USO1, SDAD1, NUP54, ENSG00000286074, SCARB2, SEPTIN11, ENSG00000289586,
CCNI, ENSG00000289496, CCNG2, CNOT6L, ANXA3, PAQR3, ENSG00000249307, NAA11, HNRNPD, ENSG00000272677, THAP9, THAP9-AS1, COPS4, HELQ, MRPS18C, ENSG00000250546, WDFY3, WDFY3-AS2, ENSG00000284968, KLHL8, PYURF, PIGY, PIGY-DT, HERC3, SMARCAD1,
SMARCAD1-DT, PDLIM5, STPG2, RAP1GDS1, ENSG00000214559, ENSG00000289532, EIF4E, AC019131.1, METAP1, ADH5, LOC100507053, MTTP, TRMT10A, LAMTOR3, DNAJB14, SLC39A8, NFKB1, AF213884.3, SLC9B1, SLC9B2, ENSG00000248740, GSTCD, INTS12, TBCK, AIMP1,
PAPSS1, LEF1, LEF1-AS1, OSTC, GAR1, GAR1-DT, ELOVL6, AP1AR, ENSG00000260526, TIFA, ALPK1, ZGRF1, LARP7, SNHG8, SNORA24, ENSG00000291201, METTL14-DT, METTL14, SEC24D, ARLN, GTF2IP12, ENSG00000291203, AC093752.2, MAD2L1, ENSG00000250938,
CCNA2, BBS12, ENSG00000224786, ANKRD50, PLK4, LINC02615, JADE1, C4orf33, AC093916.1, ENSG00000248795, NOCT, ENSG00000288785, MGST2, ELMOD2, NOAZFP, USP38, USP38-DT, SMARCA5, ANAPC10, ABCE1, ENSG00000285713, ENSG00000151611, SLC10A7, TMEM184C, ENSG00000251298,
RPS3A, GATB, FBXW7, MIR4453HG, MIR4453, ARFIP1, TIGD4, PLRG1, NDUFB2P1, CTSO, NUDT19P5, LOC101928007, TMEM144, ETFDH, C4orf46, PPID, FAM218A, TMEM192, DDX60L, CBR4, ENSG00000251445, NEK1, FBXO8, CEP44, SPATA4,
SPCS3, SPCS3-AS1, ENSG00000289149, AGA, CDKN2AIP, IRF2, IRF2-DT, AC099343.4, ENSG00000271538, CASP3, PRIMPOL, CENPU, CYP4V2, FLJ38576, RNU6-1055P, F11-AS1, MED10, ENSG00000287031, MTRR, FASTKD3, CCT5, ATPSCKMT, MARCHF6, MARCHF6-DT, OTULIN,
OTULIN-DT, GUSBP1, AC008825.1, ENSG00000259786, ENSG00000270495, C5orf22, DROSHA, GOLPH3, ENSG00000272086, SUB1, TARS1, ENSG00000249572, TTC23L, TTC23L-AS1, RAD1, BRIX1, SKP2, LMBRD2, NUP155, WDR70, FYB1, TTC33, PRKAA1, ENSG00000288911, RIMOC1,
ENSG00000286656, ENSG00000289206, AC008875.1, ANXA2R, ZBTB35, ENSG00000261604, TMEM267, AC114956.3, NNT, ENSG00000248092, MRPS30, MRPS30-DT, NDUFS4, GPBP1, ENSG00000289152, PPWD1, CENPK, TRIM23, TRAPPC13, SHLD3, SREK1, AC025442.1, MAST4, ENSG00000229666, PIK3R1,
KGD4, CDK7, AK6, RAD17, TAF9, GTF2H2C, MAP1B, ENSG00000285804, TNPO1, BTF3, ENSG00000272525, ANKRA2, UTP15, NSA2, GFM2, ANKRD31, POC5, IQGAP2, S100Z, AGGF1, ENSG00000285000, SCAMP1, SCAMP1-AS1, HOMER1, TENT2,
SERINC5, ENSG00000288741, MSH3, DHFR, ZCCHC9, CKMT2-AS1, ATG10, RASA1, CCNH, ENSG00000285190, TMEM161B, TMEM161B-DT, MEF2C, SLF1, KIAA0825, AC025766.1, CAST, AC020900.1, AC009126.1, FAM174A, FAM174A-DT, GIN1, PPIP5K2, NUDT12, ENSG00000251026,
LOC105379109, FBXL17, ENSG00000286503, ENSG00000272523, ENSG00000289260, MAN2A1, ENSG00000271849, WDR36, AC008572.1, STARD4, STARD4-AS1, APC, SRP19, PGGT1B, AC008494.3, TMED7, TMED7-TICAM2, ATG12, AP3S1, COMMD10, ENSG00000271918, LOC102467226, SRFBP1, CEP120, ENSG00000242814,
LINC02240, ENSG00000250602, LMNB1, LMNB1-DT, C5orf63, ENSG00000279446, MIR4633, LYRM7, GDF9, UQCRQ, AFF4, AFF4-DT, HSPA4, AC113410.4, C5orf15, JADE2, SAR1B, HNRNPA0, FAM13B, ENSG00000246323, CDC23, ENSG00000120709, CDC25C, ETF1, ENSG00000289155,
HSPA9, SIL1, MATR3, RN7SKP64, STING1, UBE2D2, CYSTM1, ANKHD1, ANKHD1-DT, ANKHD1-EIF4EBP3, EIF4EBP3, APBB3, SLC35A4, HARS2, HARS1, VTRNA1-2, RELL2, FCHSD1, DELE1, RNF14, NR3C1, YIPF5, KCTD16, LARS1, MIR145,
CSNK1A1, PPARGC1B, SLC26A2, HMGXB3, TIGD6, TCOF1, RBM22, ZNF300, GM2A, MFAP3, FAM114A2, SAP30L, SAP30L-AS1, HAVCR2, MED7, CLINT1, EBF1, RNF145, AC134043.2, UBLCP1, ENSG00000288764, PWWP2A, CCNG1, ENSG00000254186, HMMR,
NUDCD2, MAT2B, PANK3, LINC01366, NPM1, FBXW11, ENSG00000288799, ENSG00000288737, RPL26L1, RPL26L1-AS1, ATP6V0E1, CREBRF, BNIP1, ENSG00000253172, CPEB4, NOP16, HIGD2A, FAF2, RNF44, UIMC1, LMAN2, GRK6, PRR7, DDX41, TMED9,
B4GALT7, NHP2, ENSG00000289726, ZNF354A, ZNF354B, ZNF879, CANX, CNOT6, MGAT1, ENSG00000280161, LINC00847, HEIH, ZFP62, LINC01962, ENSG00000250222, TRIM41, RACK1, SNORD95, EXOC2, ENSG00000271727, SERPINB1, RIPK1, ENSG00000272277, AL031963.1, PRP4K,
AL138831.1, RPP40, LYRM4-AS1, RIOK1, CAGE1, EEF1E1, LOC105374910, ENSG00000265818, TFAP2A-AS2, PAK1IP1, C6orf52, TMEM14B, TMEM14B-DT, ENSG00000272162, SYCP2L, ADTRP, AL157373.2, LOC100130357, SIRT5, MYLIP, FAM8A1, ENSG00000286885, TPMT, KDM1B, DEK,
ID4, E2F3, ENSG00000289981, CDKAL1, SOX4, TDP2, ACOT13, C6orf62, LINC02828, TRIM38, LINC02980, H3C1, HFE, H4C3, H1-4, ENSG00000291338, ENSG00000283064, H4C8, ENSG00000289447, LOC101928743, HCG11, HMGN4, ABT1, ZNF322, LINC00240,
ENSG00000287966, H2BC11, LINC01012, H2BC13, H2AC13, H4C11, H2BC17, H2AC17, ZNF165, AL121944.1, ZSCAN16, AL358933.1, ZSCAN16-AS1, ZKSCAN8, ENSG00000226314, ZSCAN9, ZKSCAN4, ZSCAN12, ENSG00000286819, Z98745.2, ZNF311, PPP1R11, TRIM39, HCG18, ENSG00000270604,
RPP21, LINC02569, PRR3, GNL1, MRPS18B, PPP1R10, C6orf136, DHX16, HCG20, ENSG00000237775, HCG27, AL662844.4, MICB, MICB-DT, MCCD1, DDX39B, DDX39B-AS1, SNORD84, NFKBIL1, ATP6V1G2, ATP6V1G2-DDX39B, APOM, BAG6, HSPA1A, HSPA1L,
SNORD48, SNHG32, ZBTB12, WHR1, DXO, ATF6B, PBX2, GPSM3, SLC39A7, RXRB, VPS52, RPS18, RGL2, ENSG00000289100, TAPBP, DAXX, KIFC1, CUTA, SYNGAP1, ZBTB9, ENSG00000274259, ITPR3, LEMD2, SNRPC, TAF11,
ANKS1A, DEF6, TEAD3, PPIL1, TBC1D22B, TMEM217, TMEM217B, DNAH8, ENSG00000237947, TREML2, CCND3, TAF8, MRPS10, UBR2, TBCC, RPL7L1, CNPY3, ENSG00000287825, KLHDC3, MEA1, RRP36, CUL7, SRF, ZNF318, ENSG00000287055,
ABCC10, MRPS18A, VEGFA, LINC03040, NFKBIE, SUPT3H, MCM3, EFHC1, TRAM2-AS1, ENSG00000216775, LOC730101, ELOVL5, DST, BEND6, KIAA1586, ZNF451, PRIM2, AL646090.2, LMBRD1, ENSG00000237643, KHDC1, ENSG00000290002, MTO1, COX7A2, CDC50A,
TMEM30A-DT, TENT5A, IBTK, PGM3, RWDD2A, CEP162, SNX14, ORC3, RARS2, ENSG00000234426, RNGTT, ENSG00000280277, ENSG00000289931, LYRM2, MAP3K7, MANEA, MANEA-DT, UFL1, ENSG00000233797, NDUFAF4, FBXL4, COQ3, PNISR, ENSG00000228506, CCNC,
LIN28B, LIN28B-AS1, ENSG00000290011, PDSS2, SNX3, ENSG00000286562, AFG1L, CD164, AL359711.2, SMPD2, PPIL6, ZBTB24, ZBTB24-DT, FIG4, AK9, CDK19, AMD1, GTF3C6, RPF2, TRAF3IP2, HDAC2, ENSG00000228624, RWDD1, ENSG00000289304, RSPH4A,
ZUP1, DCBLD1, NUS1, ENSG00000289372, CEP85L, ASF1A, MCM9, AL137009.1, TBC1D32, SERINC1, PKIB, ENSG00000279114, HDDC2, NCOA7, TRMT11, RNF146, LAMA2, MED23, ENPP3, SLC18B1, RPS12, SNORD101, TBPL1, LOC128092253, AHI1,
AHI1-DT, BCLAF1, LOC124901408, ENSG00000286646, MAP3K5, PEX7, CCDC28A, CCDC28A-AS1, REPS1, LOC102723690, ENSG00000234147, LTV1, EPM2A, AL023806.1, FBXO30, EPM2A-DT, GRM1, LUADT1, STXBP5-AS1, PPIL4, DCPH1, RMND1, FBXO5, AL080276.2, MTRF1L,
TFB1M, TMEM242, ENSG00000271040, AL117344.2, EZR, RSPH3, TAGAP-AS1, LPAL2, AGPAT4, SFT2D1, LOC100289495, ENSG00000226445, WDR27, C6orf120, ENSG00000285733, ERMARD, DYNLT2, TBP, PDCD2, AL031259.1, GPR146, ZFAND2A, ZFAND2A-DT, PSMG3, PSMG3-AS1,
NUDT1, MRM2, ENSG00000286192, SNX8, EIF3B, ZNF890P, FBXL18, RNF216, ENSG00000235944, ENSG00000291099, AIMP2, PMS2, EIF2AK1, AC004895.1, USP42, DAGLB, ZNF12, C1GALT1, AC007128.2, PHF14, ETV1, CRPPA, ANKMY2, MACC1, GIRGL,
LINC01162, TOMM7, ENSG00000286703, NUP42, MALSU1, IGF2BP3, OSBPL3, ENSG00000290106, SKAP2, TAX1BP1, TAX1BP1-AS1, FKBP14, MINDY4, AVL9, RP9P, TBX20, ENSG00000289335, HERPUD2, HERPUD2-AS1, SEPTIN7, SEPTIN7-DT, TRGV8, TRG-AS1, ENSG00000233854, YAE1-DT,
YAE1, ENSG00000188185, CDK13, ENSG00000259826, MPLKIP, SUGCT, LINC01448, ENSG00000290065, C7orf25, LOC124901619, COA1, POLM, PURB, AC004854.2, FASTKD4, HUS1, SEC61G, SEC61G-DT, VOPP1, SUMF2, ENSG00000227910, ENSG00000287588, ZNF736, ZNF107, ENSG00000239985,
CCT6A3P, CCT6P1, LINC03006, CCT6A2P, CRCP, ENSG00000290090, LOC100996437, ENSG00000289015, RABGEF1, AC027644.3, SBDS, TYW1, MIR4650-1, ENSG00000291153, PMS2P4, AC069280.1, MIR4650-2, TYW1B, POM121, PMS2P7, STAG3L3, ENSG00000225969, GTF2I, ENSG00000277072, ENSG00000289346,
ENSG00000290833, RCC1L, PMS2P2, STAG3L1, ENSG00000242073, POM121C, PMS2P3, HSPB1, LINC03009, PTPN12, PHTF2, TMEM60, DMTF1, DMTF1-AS1, CROT, TP53TG1, ENSG00000273623, ENSG00000276185, SRI, AC003991.1, ENSG00000105793, ENSG00000280440, CLDN12, ENSG00000273299, FZD1,
CYP51A1, CYP51A1-AS1, CDK6-AS1, CDK6, SEM1, ARPC1B, ZNF789, ZNF394, ZKSCAN5, ZBED8L, ZNF655, ENSG00000272647, ZSCAN25, ZNF3, LAMTOR4, ENSG00000288976, TRAPPC14, PMS2P1, ENSG00000272752, ENSG00000290682, ZCWPW1, MEPCE, PPP1R35, PPP1R35-AS1, TSC22D4,
PCOLCE-AS1, MOSPD3, SRRT, UFSP1, MUC12-AS1, TRIM56, PLOD3, ZNHIT1, FIS1, ENSG00000278586, PRKRIP1, ENSG00000290830, POLR2J, POLR2J2, POLR2J2-UPK3BL1, NAPEPLD, ORC5, RINT1, ATXN7L1, BCAP29, AC004839.2, DNAJB9, THAP5, DOCK4, ZNF277,
LINC02476, ING3, FAM3C, ZNF800, GCC1, RBM28, RNU7-27P, AHCYL2, ZC3HC1, TMEM209, SSMEM1, SLC35B4, BPGM, AGBL3, CNOT4, RPL15P11, STMP1, LOC105375523, UBN2, LUC7L2, RAB19, MKRN1, MRPS33, SSBP1, WEE2-AS1,
TCAF1, RNY1, ZNF398, ZNF425, RN7SL521P, ABCB8, AC010973.2, RHEB, LINC01003, XRCC2, NOM1, DNAJB6, ZNF596, ENSG00000223508, AC004908.2, FBXO25, ENSG00000253853, ENSG00000291048, ERI1, TNKS, FGL1, NAT1, INTS10, FHIP2B, NUDT18,
POLR3D, MIR320A, EGR3, TNFRSF10B, TNFRSF10B-AS1, CHILL1, CHMP7, PPP2R2A, MIR548H4, KIF13B, LOC107986935, DCTN6, DCTN6-DT, TAGLN2P2, GSR, WRN, PURG, TTI2, SNORD13, PLPBP, BRF2, BAG4, LSM1, DDHD2, AC084024.4,
LETM2, TACC1, ADAM3A, ENSG00000254067, KAT6A, IKBKB, IKBKB-DT, SPIDR, MCM4, PRKDC, UBE2V2, RB1CC1, ENSG00000288818, TCEA1, LYPLA1, RNU6ATAC32P, TGS1, TMEM68, LYN, PLAG1, LINC01602, SDCBP, NSMAF, RAB2A, ENSG00000251396,
GGH, YTHDF3, ENSG00000270673, ARMC1, RRS1, RRS1-DT, VXN, MYBL1, VCPIP1, C8orf44-SGK3, CSPP1, COPS5, ARFGEF1, ARFGEF1-DT, LACTB2, XKR9, ENSG00000285579, TERF1, RDH10-AS1, PEX2, ENSG00000288756, MRPS28, IMPA1, ZFAND1, CHMP4C,
SNX16, LINC02235, LRRCC1, E2F5, ENSG00000260493, RBIS, CA13, ENSG00000258256, RMDN1, RIPK2, PARAIL, OSGIN2, TMEM64, LOC124906712, FLJ46284, TRIQK, RBM12B, RBM12B-DT, RBM12B-AS1, TMEM67, CFAP418, MTERF3, PTDSS1, MTDH, AP002982.2,
LAPTM4B, RPL30, ENSG00000288752, POP1, RIDA, NIPAL2, POLR2K, RNF19A, PABPC1, YWHAZ, ENSG00000202360, ZNF706, UBR5, AZIN1, ENSG00000253320, ENSG00000289653, AP003354.1, ATP6V1C1, AP003550.1, OXR1, ENSG00000253582, EIF3E, NUDCD1, ENY2, EBAG9,
EBAG9UORF, UTP23, MED30, DSCC1, MTBP, MRPL13, DERL1, TBC1D31, SACK1A, C8orf76, ZHX1, FBXO32, TYW2, NDUFB9, TATDN1, LOC105375743, NSMCE2, WASHC5, MIR1205, RNVU1-32, PVT1, MIR1207, CYRIB, DNAAF11, NDRG1,
ZFAT, AC083843.2, ENSG00000289405, TRAPPC9, CHRAC1, PTK2, LINC01300, JRK, GLI4, MINCR, TOP1MT, ZC3H3, RN7SKP175, AC067930.8, GSDMD, MROH6, ENSG00000255050, ENSG00000181135, SACK1H, IQANK1, MIR4664, PUF60, ENSG00000287222, PLEC, EXOSC4,
AC109322.1, ENSG00000290230, MAF1, HSF1, BOP1, ADCK5, CPSF1, AC233992.3, COMMD5, ZNF250, ZNF16, ZNF252P-AS1, ZNF252P, ENSG00000255530, C8orf33, DOCK8, AL158832.1, SMARCA2, PUM3, ENSG00000289552, RFX3, ENSG00000232104, ENSG00000288963, PLPP6, AK3,
AL353151.2, RCL1, PLGRKT, UHRF2, KDM4C, ENSG00000215237, ENSG00000291185, PSIP1, HAUS6, AL391834.2, KLHL9, TUSC1, CAAP1, IFT74, PLAA, IFT74-AS1, TOPORS, TZMP1, ENSG00000288684, NDUFB6, APTX, CHMP5, BAG1, NFX1, NOL6,
UBE2R2, UBE2R2-AS1, UBAP2, RN7SKP114, ENSG00000288949, DCAF12, NUDT2, KIF24, DCTN3, SIGMAR1, IL11RA, VCP, STOML2, ATOSB, ENSG00000288586, CREB3, TLN1, MIR6853, AL133410.2, SPAG8, RNF38, AL512604.3, EBLN3P, ZCCHC7, LOC105376034,
ZBTB5, TRMT10B, DCAF10, ENSG00000180071, ENSG00000204860, ENSG00000229273, GLIDR, FRG1JP, PABIR1, SMC5, ENSG00000268364, KLF9, ABHD17B, C9orf85, GDA, NMRK1, OSTF1, ENSG00000234644, RFK, IDNK, KIF27, NAA35, AL353752.2, ENSG00000237747, CDK20,
ENSG00000289123, SPTLC1, CENPP, NOL8, BICD2, ZNF484, FGD3, FAM120AOS, PHF2, MIRLET7A1HG, SLC71A2, AOPEP, AL157936.1, ENSG00000158169, ERCC6L2-AS1, ERCC6L2, ZNF367, CDC14B, SLC71A3P, MIR1302-8, TDRD7, AL512590.3, TSTD2, NCBP1, TBC1D2,
TGFBR1, AL359710.1, TEX10, TMEM246-AS1, PGAP4, RNF20, SMC2, NIPSNAP3A, TMEM245, TXN, DNAJC25, DNAJC25-GNG10, LRRC37A5P, SUSD1, ENSG00000225513, KIAA1958, ENSG00000230185, INIP, SNX30, SNX30-DT, ZNF883, ENSG00000291094, ZFP37, FKBP15, SLC31A1,
PRPF4, CDC26, POLE3, C9orf43, FBXW2, B3GALT9, C5, CNTRL, RAB14, STOM, LOC102723324, RBM18, MRRF, ZBTB6, ZBTB26, PSMB7, NR6A1, MAPKAP1, ZBTB43, ZBTB34, ZNF79, LRSAM1, RPL12, FPGS, ST6GALNAC4,
SLC25A25, NAIF1, PTGES2, PTGES2-DT, BBLN, TRUB2, COQ4, URM1, ODF2, GLE1, DYNC2I2, SET, ZDHHC12, ENSG00000223478, SPOUT1, NUP188, DOLK, CRAT, PTPA, AL161785.2, ENSG00000204055, TOR1B, ENSG00000224988, GPR107, ENSG00000289226,
FUBP3, NUP214, FAM78A, ENSG00000289000, MED27, SETX, GTF3C4, DDX31, REXO4, RNU6ATAC, MRPS2, PIERCE1, UBAC1, CARD9, ENSG00000289701, NOTCH1, EGFL7, AGPAT2, FBXW5, C8G, ENSG00000148362, SSNA1, ANAPC2, TMEM203, NDOR1,
TUBB4B, MIR602, ENSG00000290585, CD99P1, PRKX, PNPLA4, ENSG00000285679, TBL1X, HCCS, HCCS-DT, MIR548AX, ARHGAP6, MSL3, MOSPD2, FANCB, PIGA, CLTRN, ENSG00000285602, CA5BP1, RNU5F-7P, MIR548AM, SYAP1, SCML2, PHKA2, ENSG00000286724,
RPS6KA3, MBTPS2, SMS, CYTH1P1, DDX53, EIF2S3, POLA1, MAGEB2, MAGEB1, GK, TAB3, RPGR, RPS11P7, ATP6AP2, MED14, ENSG00000234636, ENSG00000237206, AL023574.1, ZNF674-AS1, ZNF674, RP2, ENSG00000288759, NDUFB11, RBM10, UBA1,
USP11, ZNF41, ENSG00000196741, ARAF, ENSG00000289890, TIMP1, UXT, UXT-AS1, ZNF630, AC244636.3, SSX1, SSX3, ENSG00000225055, FTSJ1, TBC1D25, RBM3, AC115618.1, WAS, SUV39H1, AC231533.1, HDAC6, PQBP1, TIMM17B, SLC35A2, PIM2,
OTUD5, RNU6-722P, ENSG00000288908, GRIPAP1, WDR45, ENSG00000288053, RNU4-52P, CCDC22, ENSG00000230216, PPP1R3F, ENSG00000286181, ENSG00000290184, MAGED1, KANTR, AL591212.1, KDM5C, SMC1A, RIBC1, HUWE1, PHF8, FAM120C, TSR2, MAGED2, APEX2, VCF2,
PAGE5, MAGEH1, MIR4536-2, MIR4536-1, SPIN3, SPIN2B, AL022157.1, LINC01278, ENSG00000237971, MSN, YIPF6, ENSG00000289038, KIF4A, PDZD11, LOC105373244, SNX12, MED12, NONO, OGT, PIN4, RPS4X, CHIC1, MAP2K4P1, XIST, ENSG00000278039,
JPX, ENSG00000274430, ENSG00000276784, RLIM, UPRT, ABCB7, COX7B, ITM2A, BRWD3, LOC124905202, SH3BGRL, HMGN5, MIR548I4, CHM, ENSG00000281566, TRMT2B, TIMM8A, BTK, RPL36A, RPL36A-HNRNPH2, GLA, HNRNPH2, ARMCX5, ARMCX5-GPRASP2, BEX4,
LL0XNC01-250H12.3, MORF4L2, ENSG00000231154, FAM199X, TBC1D8B, RBM41, ENSG00000289923, PSMD10, ATG4A, NXT2, TMEM164, AMMECR1, ALG13, ENSG00000241743, WDR44, PGRMC1, SLC25A5, SLC25A5-AS1, UBE2A, SEPTIN6, ENSG00000279601, RPL39, LOC107985694, UPF3B, RNF113A,
NDUFA1, NKAP, ENSG00000282933, ENSG00000101883, NKAPP1, ZBTB33, LAMP2, CUL4B, MCTS1, ENSG00000179101, THOC2, XIAP, UTP14A, ENSG00000235189, BCORL1, AIFM1, AL139234.1, ZNF280C, RBMX2, ENOX2, IGSF1, LOC124905218, FIRRE, STK26, RAP2C,
RAP2C-AS1, PABIR3, PABIR2, MOSPD1, RTL8C, CT55, ZNF449, ZNF75D, CT45A1, CT45A10, SAGE1, MMGT1, SLC9A6, ENSG00000231513, ARHGEF6, RBMX, FGF13, ATP11C, MAGEC1, EOLA1, ENSG00000241489, EOLA1-DT, EOLA2, EOLA2-DT, MTMR1,
GABRE, CSAG1, MAGEA12, CSAG4, ZFP92, ENSG00000232725, ARHGAP4, HCFC1, IRAK1, MIR718, DNASE1L1, TAFAZZIN, LAGE3, DKC1, FUNDC2, CMC4, BRCC3, MTCP1, VBP1, CLIC2, SPRY3, TMLHE

Transcription factor: ELF4 (E74 like ETS transcription factor 4)
